Organism: Canis lupus familiaris
Source: Gene Ontology annotations
Aspect: biological process
Evidence codes: IBA biological aspect of ancestor

Genes annotated directly (1):
- DFFA (DNA fragmentation factor subunit alpha): involved in, IBA

GO term: negative regulation of apoptotic DNA fragmentation
Any process that stops, prevents or reduces the frequency, rate or extent of apoptotic DNA fragmentation.
Identifier: GO:1902511
Synonyms: down regulation of apoptotic DNA fragmentation; down regulation of DNA catabolic process during apoptosis; down regulation of DNA catabolism during apoptosis; down regulation of DNA fragmentation involved in apoptotic nuclear change; down regulation of endonucleolytic DNA catabolic process involved in apoptosis; down-regulation of apoptotic DNA fragmentation
Parent terms: is a regulation of apoptotic DNA fragmentation; is a negative regulation of DNA catabolic process
Regulates: negatively regulates apoptotic DNA fragmentation
